# positive chemotaxis

Organism: Dictyostelium discoideum
Source: Gene Ontology annotations
Aspect: biological process
Evidence codes: IGI genetic interaction

The directed movement of a motile cell or organism towards a higher concentration of a chemical.

Genes annotated directly (1):
- plaA (calcium-independent PLA2): acts upstream of or within, IGI with pikA PMID:17419997; IGI with pikB PMID:17419997

Identifier: GO:0050918
Synonyms: chemoattraction
Parent terms: is a chemotaxis
